Phenotype: increased KLRG1-positive CD4-negative NK T cell number
Species: Mus musculus
Database: Mouse Genome Informatics, Mammalian Phenotype annotations of single-gene genotypes
Description: increase in the number of KLRG1-positive CD4-negative NK T cells, a marker associated with activation
Identifier: MP:0013517
Parent terms: is a increased CD4-negative NK T cell number; is a abnormal KLRG1-positive CD4-negative NK T cell number

Genes whose perturbation gives this phenotype (2):
- Sik3 (SIK family kinase 3): Sik3<tm1a(EUCOMM)Hmgu>/Sik3<tm1a(EUCOMM)Hmgu>
- Bach2 (BTB and CNC homology, basic leucine zipper transcription factor 2): Bach2<tm1a(EUCOMM)Wtsi>/Bach2<tm1a(EUCOMM)Wtsi>
